Phenotype: sensitive to calcium during cellular hypotonic response
Species: Schizosaccharomyces pombe
Database: PomBase single-locus phenotype annotations
Description: A phenotype observed in the vegetative growth phase of the life cycle in which cells show increased sensitivity to calcium during a cellular hypotonic response. Cells stop growing (and may die) at a concentration of calcium ions that allows wild type cells to grow.
Identifier: FYPO:0002078
Synonyms: hypersensitive to calcium during cellular hypotonic response; sensitive to calcium during cellular hypoosmotic response; sensitive to calcium during cellular hypotonic response during vegetative growth; sensitive to calcium ions during cellular hypotonic response
Parent terms: is a sensitive to calcium

Genes whose perturbation gives this phenotype (1):
- pka1 (cAMP-dependent protein kinase catalytic subunit Pka1): pka1delta (deletion, cell growth assay) PMID:34086083
